Organism: Nakaseomyces glabratus CBS 138
Source: Gene Ontology annotations
Aspect: cellular component
Evidence codes: IEA electronic annotation

Genes annotated directly: located in, IEA (4):
CAGL0J01463g CAGL0M03773g TIR4 TIR5

Further genes annotated to more specific terms (40):
CWP1.2, SSR1, EPA6, AWP8, GAS4, ECM33, AWP3a, TIR1, AWP12, AED1, AWP3b, SUN4, UTR2, AWP6, EPA22, AWP10, PLB2, PLB1, AWP13, PIR4, SCW4, PIR1, TIR2, CRH1, CWP1.1,
GAS1, AWP7, PIR2, AWP14, AWP1, AWP9, PIR3, GAS5, EPA7, EPA1, EPA3, AWP4, AWP2, GAS2, PST1

GO term: cell wall
The rigid or semi-rigid envelope lying outside the cell membrane of plant, fungal, most prokaryotic cells and some protozoan parasites, maintaining their shape and protecting them from osmotic lysis. In plants it is made of cellulose and, often, lignin; in fungi it is composed largely of polysaccharides; in bacteria it is composed of peptidoglycan; in protozoan parasites such as Giardia species, it's made of carbohydrates and proteins.
Identifier: GO:0005618
Parent terms: is a external encapsulating structure
Child terms with annotated genes: fungal-type cell wall (40); spore wall (1)
